Organism: Gallus gallus
Source: Gene Ontology annotations
Aspect: biological process
Evidence codes: IEA electronic annotation; ISS sequence or structural similarity

Genes annotated directly (1):
- EIF2A (eukaryotic translation initiation factor 2A): involved in, ISS

Genes annotated directly: involved in, IEA (5):
- EIF5B (eukaryotic translation initiation factor 5B)
- DHX29 (DExH-box helicase 29)
- EIF1AX (eukaryotic translation initiation factor 1AX)
- DHX37 (DEAH-box helicase 37)
- NIP7 (NIP7, nucleolar pre-rRNA processing protein)

Further genes annotated to more specific terms (42):
- BOP1 (block of proliferation 1)
- BRIX1 (BRX1, biogenesis of ribosomes)
- C1QBP (complement C1q binding protein)
- DDX28 (DEAD-box helicase 28)
- DHX30 (DExH-box helicase 30)
- EFL1 (elongation factor like GTPase 1)
- EIF6 (eukaryotic translation initiation factor 6)
- ERAL1 (Era like 12S mitochondrial rRNA chaperone 1)
- FASTKD2 (FAST kinase domains 2)
- GLTSCR2 (glioma tumor suppressor candidate region gene 2)
- GTPBP10 (GTP binding protein 10)
- GTPBP6 (GTP binding protein 6 (putative))
- MALSU1
- MCAT (malonyl-CoA-acyl carrier protein transacylase)
- MDN1 (midasin AAA ATPase 1)
- METTL15 (methyltransferase 15, mitochondrial 12S rRNA N4-cytidine)
- MPV17L2 (MPV17 mitochondrial inner membrane protein like 2)
- MRM2 (mitochondrial rRNA methyltransferase 2)
- MRM3 (mitochondrial rRNA methyltransferase 3)
- MRPS2 (mitochondrial ribosomal protein S2)
- MRTO4
- MTERF3 (mitochondrial transcription termination factor 3)
- MTG1
- MTG2
- NDUFAB1 (NADH:ubiquinone oxidoreductase subunit AB1)
- NOA1 (nitric oxide associated 1)
- NOP2 (NOP2 nucleolar protein)
- NSUN2 (NOP2/Sun RNA methyltransferase family member 2)
- NSUN4 (NOP2/Sun RNA methyltransferase family member 4)
- PRKDC (protein kinase, DNA-activated, catalytic polypeptide)
- PWP2 (PWP2 small subunit processome component)
- RBFA
- RCC1L (RCC1 like)
- RPF2
- RPL5 (ribosomal protein L5)
- RPS28 (ribosomal protein S28)
- RPSA2 (ribosomal protein SA)
- RRP7A (ribosomal RNA processing 7 homolog A)
- RRS1
- SBDS
- TFB1M (transcription factor B1, mitochondrial)
- XRCC5 (X-ray repair cross complementing 5)

GO term: ribosome assembly
The aggregation, arrangement and bonding together of the mature ribosome and of its subunits.
Identifier: GO:0042255
Parent terms: is a membraneless organelle assembly; part of ribosome biogenesis
Child terms with annotated genes: ribosomal large subunit assembly (24); ribosomal small subunit assembly (12); cytosolic ribosome assembly (6); mitochondrial ribosome assembly (23)
